Organism: Homo sapiens
Source: Enrichr library Transcription Factor PPIs
Set type: proteins that physically interact with the named protein or belong to its complex

Genes (69):
- CEBPE (CCAAT enhancer binding protein epsilon)
- TRIM25 (tripartite motif containing 25)
- SMARCA4 (SWI/SNF related BAF chromatin remodeling complex subunit ATPase 4)
- PRKAA1 (protein kinase AMP-activated catalytic subunit alpha 1)
- SMARCD1 (SWI/SNF related BAF chromatin remodeling complex subunit D1)
- GFI1B (growth factor independent 1B transcriptional repressor)
- SMARCE1 (SWI/SNF related BAF chromatin remodeling complex subunit E1)
- EP300 (EP300 lysine acetyltransferase)
- SMARCC2 (SWI/SNF related BAF chromatin remodeling complex subunit C2)
- MBD2 (methyl-CpG binding domain protein 2)
- SMARCC1 (SWI/SNF related BAF chromatin remodeling complex subunit C1)
- CHD4 (chromodomain helicase DNA binding protein 4)
- LDB1 (LIM domain binding 1)
- CREB1 (cAMP responsive element binding protein 1)
- HSPA4 (heat shock protein family A (Hsp70) member 4)
- TAL1 (TAL bHLH transcription factor 1, erythroid differentiation factor)
- SPI1 (Spi-1 proto-oncogene)
- HDAC5 (histone deacetylase 5)
- CASP3 (caspase 3)
- MED1 (mediator complex subunit 1)
- NME1 (NME/NM23 nucleoside diphosphate kinase 1)
- HDAC4 (histone deacetylase 4)
- HDAC2 (histone deacetylase 2)
- SRA1 (steroid receptor RNA activator 1)
- AKT1 (AKT serine/threonine kinase 1)
- HDAC3 (histone deacetylase 3)
- RPS27A (ribosomal protein S27a)
- E2F2 (E2F transcription factor 2)
- TCF3 (transcription factor 3)
- HEY1 (hes related family bHLH transcription factor with YRPW motif 1)
- ZZZ3 (zinc finger ZZ-type containing 3)
- MAPK3 (mitogen-activated protein kinase 3)
- MTA2 (metastasis associated 1 family member 2)
- HDAC1 (histone deacetylase 1)
- RUNX1 (RUNX family transcription factor 1)
- CREBBP (CREB binding lysine acetyltransferase)
- MED14 (mediator complex subunit 14)
- HBB (hemoglobin subunit beta)
- MAPK6 (mitogen-activated protein kinase 6)
- UBC (ubiquitin C)
- SPIB (Spi-B transcription factor)
- MED17 (mediator complex subunit 17)
- LMO2 (LIM domain only 2)
- ZBTB16 (zinc finger and BTB domain containing 16)
- FLI1 (Fli-1 proto-oncogene, ETS transcription factor)
- SMARCB1 (SWI/SNF related BAF chromatin remodeling complex subunit B1)
- SKI (SKI proto-oncogene)
- ZFPM1 (zinc finger protein, FOG family member 1)
- RB1 (RB transcriptional corepressor 1)
- IKZF1 (IKAROS family zinc finger 1)
- ZFPM2 (zinc finger protein, FOG family member 2)
- SUMO1 (small ubiquitin like modifier 1)
- HSPB1 (heat shock protein family B (small) member 1)
- ZBTB22 (zinc finger and BTB domain containing 22)
- MBD3 (methyl-CpG binding domain protein 3)
- SP1 (Sp1 transcription factor)
- ZNF521 (zinc finger protein 521)
- RAI1 (retinoic acid induced 1)
- PPARA (peroxisome proliferator activated receptor alpha)
- STAT3 (signal transducer and activator of transcription 3)
- MAPK1 (mitogen-activated protein kinase 1)
- ARID1A (AT-rich interaction domain 1A)
- TAF7 (TATA-box binding protein associated factor 7)
- RBBP4 (RB binding protein 4, chromatin remodeling factor)
- RBBP7 (RB binding protein 7, chromatin remodeling factor)
- PIAS4 (protein inhibitor of activated STAT 4)
- TRIM29 (tripartite motif containing 29)
- SMARCA5 (SNF2 related chromatin remodeling ATPase 5)
- HSPA1B (heat shock protein family A (Hsp70) member 1B)

Gene list: GATA1
